# cellular response to manganese ion

Organism: Bos taurus
Source: Gene Ontology annotations
Aspect: biological process
Evidence codes: IEA electronic annotation

Any process that results in a change in state or activity of a cell (in terms of movement, secretion, enzyme production, gene expression, etc.) as a result of a manganese ion stimulus.

Genes annotated directly (1):
- LRRK2 (leucine rich repeat kinase 2): involved in, IEA

Identifier: GO:0071287
Synonyms: cellular response to manganese
Parent terms: is a response to manganese ion; is a cellular response to metal ion
